SOHLH2 (spermatogenesis and oogenesis specific basic helix-loop-helix 2)
Homo sapiens, ChEA3 tissue library, heart

Content: genes co-expressed with the factor in samples of this tissue

Co-expressed genes (299):
TDRP, HS6ST2, PHF21B, PAICS, ZBBX, CLDN19, TOMM20, ELAVL2, SINHCAF, DLG3, ADAT2, C2orf15, PPAT, ARHGAP42, REM2, TMEM121B, DCX, C16orf96, PRR36, HESX1, NPM1, RND2, ZDHHC23, ALDH7A1, SALL4,
F11R, SPMIP5, HNRNPC, SLC35F3, TCERG1, GYG2, DMRTA1, MSI1, CELSR3, NIPSNAP1, TESMIN, TGIF2, DENND1C, GGA2, MTF2, NUDT11, STK26, TTLL4, SERINC5, ADCY8, USP27X, SLC2A3, CNNM1, KCNN1, SET,
CELF1, TMEM135, LHFPL1, CERS1, ZC4H2, GFY, AUNIP, SMC3, CCT4, NPFFR2, ZMYM3, NSUN7, LGI2, SOX11, MIS18A, SULT4A1, UNC79, STOX1, ERC2, HIC2, FAM86C2P, CDH3, VANGL2, CD24, EIF3E,
TIPIN, RNF44, BEX2, TMEM200B, ERBB3, SYNGR3, ZNF195, ELOVL6, HK2, UNG, NLGN3, FGFBP3, SELENOV, FLVCR1, DBF4, AUTS2, CCDC169-SOHLH2, NUFIP1, ALX1, FZD3, SFXN1, CDCA7, RAB38, KCNC3, KDM2B,
TMEM92, SNX5, CENPH, SPOCK3, PIPOX, NUDT10, EXOSC8, SCN11A, MTA3, HDIP1, CFDP1, PAQR8, OVGP1, SLC8A2, TMEM97, HPSE2, MSH6, CECR2, CFAP263, IST1, LSM14A, HDAC2, JAKMIP2, TENM4, KDM1A,
NKAIN1, JPH3, LONRF1, SBK1, LDAH, SYNDIG1L, PHF6, EPOP, SERBP1, GOLGA6A, BTF3L4, OLA1, KIAA1958, NONO, MEX3A, RPL15, KCNIP4, ZIK1, GDF1, SRSF7, PAK1, HAUS1, HAPLN4, KDM6A, ZNF391,
TRIM24, RSPO3, MREG, GPC4, FXR1, HS3ST5, NTF4, SRRM1, GMPS, PLPPR5, RCOR2, NELL2, EIF3L, PRR5-ARHGAP8, RP11-255H23.2, YWHAE, NOLC1, SRSF12, MAP7, SALL2, SCML2, OTX2, RPL6, CELF5, RNF138,
UGT3A2, NLN, MAP3K9, POLG2, GULP1, P3H2, SEPTIN3, OARD1, FGF8, ZSCAN21, VWDE, CPSF6, RHOBTB3, ZNF608, METAP2, UBE2R2, COL25A1, LHX8, TAC3, GID8, CGB7, RIMBP2, RP5-862P8.2, KCNH8, HSP90AB1,
RCN2, TDP1, E2F5, IGF2BP2, PCDHA11, STRBP, TRIM71, TMA16, OVOL2, HOOK1, ZNF48, KIF5C, RBBP8, OR2H2, CSTF1, HMGB3, CCT2, MYCN, MBTD1, CDC25A, DEPDC1B, CHEK1, ZNF695, C1orf52, ZNF649,
AHCYL1, NLE1, RALYL, LAPTM4B, PRKCG, E2F3, FANCD2, CACHD1, ABHD17B, SHD, SLC25A13, CHEK2, EMC10, RAN, SLC6A16, ESRP1, OTOGL, ESPNP, RDM1, CEP72, FBXO17, FOXH1, SKA3, CTSV, SRCIN1,
MND1, ORC1, TOMM34, WDHD1, CCDC34, LIN28A, PNMA8A, RUBCNL, CDCA4, SNRPA1, STK24, PDCD2L, DNAI1, ZNF689, RMI2, CMTM4, FAM222B, TPD52, ATP1B2, PLEKHH1, RAB17, NAP1L1, DSG2, MNMIP1, CRHR1,
YEATS4, KISS1R, CCNJ, COL2A1, DDX11, FIP1L1, ZNF334, EPCAM, NDC1, LRRN1, RALGPS2, RAB39A, DCST2, BNIP3P1, CCNB1IP1, MSANTD3-TMEFF1, INAVA, PARS2, MSH2, NEK3, PNN, TARDBPP2, SUMO2, SNRPD1
